ybc-operon iModulon
Bacillus subtilis 168, iModulonDB, dataset modulome

Category: Prophages
Method: independent component analysis of an RNA expression compendium
Expression variance explained: 0.29%

Member genes:
- ndhF (BSU_01830): NADH dehydrogenase (subunit 5) [Energy production and conversion]
- ybcC (BSU_01845): unknown [Function unknown]
- ybcF (BSU_01860): unknown [Inorganic ion transport and metabolism]
- ybcH (BSU_01870): unknown [Function unknown]
- ybcI (BSU_01880): unknown [Function unknown]
